Organism: Homo sapiens
Source: GenCC gene-disease validity submissions

Genes (1):
- ATP1A3 (ATPase Na+/K+ transporting subunit alpha 3): definitive (autosomal dominant, Ambry Genetics); strong (autosomal dominant, Genomics England PanelApp); strong (autosomal dominant, Labcorp Genetics (formerly Invitae)) PMID:19455355 PMID:19666602; strong (autosomal dominant, G2P) PMID:22842232 PMID:33880529

Disease: alternating hemiplegia of childhood 2
Identifier: MONDO:0013900
